Organism: Mus musculus
Source: Gene Ontology annotations
Aspect: biological process
Evidence codes: IBA biological aspect of ancestor; IDA direct assay; IEA electronic annotation; IMP mutant phenotype; ISO sequence orthology; ISS sequence or structural similarity; NAS non-traceable author statement

Genes annotated directly (12):
- Trmt112 (tRNA methyltransferase 11-2): involved in, ISS; IEA; ISO
- Mettl5 (methyltransferase 5, N6-adenosine): involved in, IDA PMID:32783360; IDA PMID:35033535; IBA; IEA; 1 more
- Tfb1m (transcription factor B1, mitochondrial): involved in, IMP PMID:19356719; ISS; IBA; IEA; 1 more
- Mrm1: involved in, IEA
- Fbl (fibrillarin): involved in, ISS; IBA; IEA; ISO
- Zcchc4 (zinc finger, CCHC domain containing 4): involved in, IEA; ISS; IBA; ISO
- Dimt1: involved in, ISS; IBA; IEA; ISO
- Fbll1 (fibrillarin-like 1): involved in, IBA
- Ftsj3 (FtsJ RNA 2'-O-methyltransferase 3): involved in, IEA; IBA
- Tfb2m (transcription factor B2, mitochondrial): involved in, IBA
- Mrm2: involved in, NAS PMID:1761539; NAS PMID:7748946; IBA
- Nsun4 (NOL1/NOP2/Sun domain family, member 4): involved in, IMP PMID:24516400; ISO

Further genes annotated to more specific terms (9):
Bud23, Emg1, Fdxacb1, Mettl15, Mrm3, Nop2, Nsun5, Nsun6, Spout1

GO term: rRNA methylation
The posttranscriptional addition of methyl groups to specific residues in an rRNA molecule.
Identifier: GO:0031167
Parent terms: is a rRNA modification; is a RNA methylation
Child terms with annotated genes: rRNA 2'-O-methylation (3); rRNA base methylation (9)
